Organism: Homo sapiens
Source: Rat Genome Database disease ontology annotations
Evidence codes: EXP inferred from experiment; IAGP association of genotype and phenotype

Genes annotated directly (7):
- CSF3 (colony stimulating factor 3): EXP from CTD PMID:20026017
- DAPK1 (death associated protein kinase 1): EXP from CTD PMID:19874806
- GMPS (guanosine monophosphate synthase): IAGP PMID:11110714
- GSTM1 (glutathione S-transferase mu 1): EXP from CTD PMID:16703596
- PML (PML nuclear body scaffold): EXP from CTD PMID:19884644
- RAD9A (RAD9 checkpoint clamp component A): EXP from CTD PMID:21991345
- RARA (retinoic acid receptor alpha): EXP from CTD PMID:19884644

Disease: Neoplasms, Second Primary
Abnormal growths of tissue that follow a previous neoplasm but are not metastases of the latter. The second neoplasm may have the same or different histological type and can occur in the same or different organs as the previous neoplasm but in all cases arises from an independent oncogenic event. The development of the second neoplasm may or may not be related to the treatment for the previous neoplasm since genetic risk or predisposing factors may actually be the cause.
Identifier: DOID:9005715
Synonyms: Metachronous Neoplasm; Metachronous Neoplasms; Metachronous Second Primary Neoplasms; Second Cancer; Second Cancers; Second Malignancy
Parent terms: is a disease of cellular proliferation
